Set: Zinc finger, C2H2-like
Species: Homo sapiens
Database: Harmonizome dataset InterPro Predicted Protein Domain Annotations
Link: https://www.ebi.ac.uk/interpro/entry/IPR015880
Set type: protein domain
Association: protein-protein domain associations by sequence similarity to domain signatures
Measurement: association by computational motif search

Genes (791):
ADNP, ADNP2, AEBP2, AKAP8, AKAP8L, ANKZF1, APTX, ARID2, ATF2, ATF7, ATMIN, ATXN7, BCL11A, BCL11B, BCL6, BCL6B, BNC1, BNC2, BRPF1, CASZ1, CBLL1, CBLL2, CHAMP1, CIZ1, CPXCR1,
CREB5, CTCF, CTCFL, DHX34, DNAJC21, DPF2, DPF3, DZIP1, DZIP1L, E4F1, EEA1, EGR1, EGR2, EGR3, EGR4, FAM170A, FBXO41, FEZF1, FEZF2, FIZ1, FOXP1, FOXP2, FOXP3, FOXP4, GFI1,
GFI1B, GLI1, GLI2, GLI3, GLI4, GLIS1, GLIS2, GLIS3, GPATCH8, GTF2IRD2, GTF2IRD2B, GTF3A, GZF1, HELZ2, HIC1, HIC2, HINFP, HIVEP1, HIVEP2, HIVEP3, IKZF1, IKZF2, IKZF3, IKZF4, IKZF5,
INSM1, INSM2, JAZF1, KAT7, KCMF1, KIN, KLF1, KLF10, KLF11, KLF12, KLF13, KLF15, KLF16, KLF17, KLF2, KLF3, KLF4, KLF5, KLF6, KLF7, KLF8, KLF9, MATR3, MAZ, MECOM,
MTF1, MYNN, MZF1, NUFIP1, OSR1, OSR2, OVOL1, OVOL2, PATZ1, PEG3, PHF20, PLAG1, PLAGL1, PLAGL2, POGZ, PRDM1, PRDM10, PRDM12, PRDM13, PRDM14, PRDM15, PRDM16, PRDM2, PRDM4, PRDM5,
PRDM6, PRDM8, PRDM9, PRMT3, RAG1, RBAK, RBM10, RBM20, RBM5, RBM6, RBSN, REPIN1, REST, RLF, RNF114, RNF125, RNF138, RNF166, RREB1, SALL1, SALL2, SALL3, SALL4, SCAPER, SCRT1,
SCRT2, SF3A2, SF3A3, SLC2A4RG, SNAI1, SNAI2, SNAI3, SP1, SP2, SP3, SP4, SP5, SP6, SP7, SP8, SP9, SUZ12, TAX1BP1, TRAFD1, TRERF1, TRMT1L, TRPS1, TSHZ1, TSHZ2, TSHZ3,
TUT1, USP39, VEZF1, WIZ, WT1, YOD1, YY1, YY2, ZBTB1, ZBTB10, ZBTB11, ZBTB12, ZBTB14, ZBTB16, ZBTB17, ZBTB18, ZBTB2, ZBTB20, ZBTB21, ZBTB22, ZBTB24, ZBTB25, ZBTB26, ZBTB3, ZBTB32,
ZBTB33, ZBTB34, ZBTB35, ZBTB37, ZBTB38, ZBTB39, ZBTB4, ZBTB40, ZBTB41, ZBTB42, ZBTB43, ZBTB44, ZBTB45, ZBTB46, ZBTB47, ZBTB48, ZBTB49, ZBTB5, ZBTB6, ZBTB7A, ZBTB7B, ZBTB7C, ZBTB8A, ZBTB8B, ZBTB9,
ZC3H7A, ZC3H7B, ZEB1, ZEB2, ZFAT, ZFHX2, ZFHX3, ZFHX4, ZFP1, ZFP14, ZFP2, ZFP28, ZFP3, ZFP30, ZFP37, ZFP41, ZFP42, ZFP57, ZFP62, ZFP64, ZFP69, ZFP69B, ZFP82, ZFP90, ZFP91,
ZFP92, ZFPM1, ZFPM2, ZFR, ZFR2, ZFTA, ZFX, ZFY, ZHX1, ZHX2, ZHX3, ZIC1, ZIC2, ZIC3, ZIC4, ZIC5, ZIK1, ZIM2, ZIM3, ZKSCAN1, ZKSCAN2, ZKSCAN3, ZKSCAN4, ZKSCAN5, ZKSCAN7,
ZKSCAN8, ZMAT1, ZMAT2, ZMAT3, ZMAT4, ZNF10, ZNF100, ZNF101, ZNF106, ZNF107, ZNF112, ZNF114, ZNF117, ZNF12, ZNF121, ZNF124, ZNF132, ZNF133, ZNF134, ZNF135, ZNF136, ZNF138, ZNF14, ZNF140, ZNF141,
ZNF142, ZNF143, ZNF146, ZNF148, ZNF154, ZNF155, ZNF157, ZNF16, ZNF160, ZNF165, ZNF169, ZNF17, ZNF174, ZNF175, ZNF18, ZNF180, ZNF181, ZNF182, ZNF184, ZNF189, ZNF19, ZNF195, ZNF197, ZNF2, ZNF20,
ZNF200, ZNF202, ZNF205, ZNF207, ZNF208, ZNF211, ZNF212, ZNF213, ZNF214, ZNF215, ZNF217, ZNF219, ZNF22, ZNF221, ZNF222, ZNF223, ZNF224, ZNF225, ZNF226, ZNF227, ZNF229, ZNF23, ZNF230, ZNF232, ZNF233,
ZNF234, ZNF235, ZNF236, ZNF239, ZNF24, ZNF248, ZNF25, ZNF250, ZNF251, ZNF253, ZNF254, ZNF256, ZNF257, ZNF26, ZNF260, ZNF263, ZNF264, ZNF266, ZNF267, ZNF268, ZNF273, ZNF274, ZNF275, ZNF276, ZNF277,
ZNF28, ZNF280A, ZNF280B, ZNF280C, ZNF280D, ZNF281, ZNF282, ZNF283, ZNF284, ZNF285, ZNF286A, ZNF286B, ZNF287, ZNF292, ZNF296, ZNF3, ZNF30, ZNF300, ZNF302, ZNF304, ZNF311, ZNF316, ZNF317, ZNF318, ZNF319,
ZNF32, ZNF320, ZNF322, ZNF324, ZNF324B, ZNF326, ZNF329, ZNF331, ZNF333, ZNF334, ZNF335, ZNF337, ZNF33A, ZNF33B, ZNF34, ZNF341, ZNF343, ZNF345, ZNF346, ZNF347, ZNF35, ZNF350, ZNF354A, ZNF354B, ZNF354C,
ZNF358, ZNF362, ZNF365, ZNF366, ZNF367, ZNF37A, ZNF382, ZNF383, ZNF384, ZNF385A, ZNF385B, ZNF385D, ZNF391, ZNF394, ZNF395, ZNF396, ZNF397, ZNF398, ZNF404, ZNF407, ZNF408, ZNF41, ZNF410, ZNF414, ZNF415,
ZNF416, ZNF417, ZNF418, ZNF419, ZNF420, ZNF423, ZNF425, ZNF426, ZNF428, ZNF429, ZNF43, ZNF430, ZNF431, ZNF432, ZNF433, ZNF436, ZNF438, ZNF439, ZNF44, ZNF440, ZNF441, ZNF442, ZNF443, ZNF444, ZNF445,
ZNF446, ZNF449, ZNF45, ZNF451, ZNF454, ZNF460, ZNF461, ZNF462, ZNF467, ZNF468, ZNF470, ZNF471, ZNF473, ZNF479, ZNF48, ZNF480, ZNF483, ZNF484, ZNF485, ZNF486, ZNF488, ZNF490, ZNF491, ZNF492, ZNF493,
ZNF496, ZNF497, ZNF500, ZNF501, ZNF502, ZNF503, ZNF506, ZNF507, ZNF510, ZNF511, ZNF512, ZNF512B, ZNF513, ZNF514, ZNF516, ZNF517, ZNF518A, ZNF518B, ZNF519, ZNF521, ZNF524, ZNF526, ZNF527, ZNF528, ZNF529,
ZNF530, ZNF532, ZNF534, ZNF536, ZNF540, ZNF541, ZNF543, ZNF544, ZNF546, ZNF547, ZNF548, ZNF549, ZNF550, ZNF551, ZNF552, ZNF554, ZNF555, ZNF556, ZNF557, ZNF558, ZNF559, ZNF559-ZNF177, ZNF560, ZNF561, ZNF562,
ZNF563, ZNF564, ZNF565, ZNF566, ZNF567, ZNF568, ZNF569, ZNF57, ZNF570, ZNF571, ZNF572, ZNF573, ZNF574, ZNF575, ZNF576, ZNF577, ZNF578, ZNF579, ZNF580, ZNF581, ZNF582, ZNF583, ZNF584, ZNF585A, ZNF585B,
ZNF586, ZNF587, ZNF587B, ZNF589, ZNF592, ZNF593, ZNF594, ZNF596, ZNF597, ZNF598, ZNF599, ZNF600, ZNF605, ZNF606, ZNF607, ZNF608, ZNF609, ZNF610, ZNF611, ZNF613, ZNF614, ZNF615, ZNF616, ZNF618, ZNF619,
ZNF620, ZNF621, ZNF622, ZNF623, ZNF624, ZNF625, ZNF626, ZNF627, ZNF628, ZNF629, ZNF630, ZNF638, ZNF639, ZNF641, ZNF644, ZNF646, ZNF648, ZNF649, ZNF652, ZNF653, ZNF654, ZNF655, ZNF658, ZNF660, ZNF662,
ZNF664, ZNF665, ZNF667, ZNF668, ZNF669, ZNF670, ZNF671, ZNF672, ZNF674, ZNF675, ZNF676, ZNF677, ZNF679, ZNF680, ZNF681, ZNF682, ZNF683, ZNF684, ZNF687, ZNF688, ZNF689, ZNF69, ZNF691, ZNF692, ZNF695,
ZNF696, ZNF697, ZNF699, ZNF7, ZNF70, ZNF700, ZNF701, ZNF703, ZNF704, ZNF705A, ZNF705D, ZNF705G, ZNF706, ZNF707, ZNF708, ZNF709, ZNF71, ZNF710, ZNF711, ZNF713, ZNF714, ZNF716, ZNF718, ZNF721, ZNF726,
ZNF727, ZNF728, ZNF729, ZNF730, ZNF732, ZNF735, ZNF736, ZNF737, ZNF74, ZNF740, ZNF746, ZNF749, ZNF750, ZNF75A, ZNF75D, ZNF76, ZNF761, ZNF763, ZNF764, ZNF765, ZNF766, ZNF768, ZNF77, ZNF770, ZNF771,
ZNF772, ZNF773, ZNF774, ZNF775, ZNF776, ZNF777, ZNF778, ZNF780A, ZNF780B, ZNF781, ZNF782, ZNF784, ZNF785, ZNF786, ZNF787, ZNF789, ZNF79, ZNF790, ZNF791, ZNF792, ZNF793, ZNF799, ZNF8, ZNF80, ZNF800,
ZNF804A, ZNF804B, ZNF805, ZNF808, ZNF81, ZNF812P, ZNF813, ZNF814, ZNF816, ZNF821, ZNF823, ZNF827, ZNF829, ZNF83, ZNF831, ZNF835, ZNF836, ZNF837, ZNF839, ZNF84, ZNF841, ZNF843, ZNF844, ZNF845, ZNF846,
ZNF85, ZNF850, ZNF852, ZNF853, ZNF860, ZNF865, ZNF875, ZNF878, ZNF879, ZNF880, ZNF883, ZNF891, ZNF90, ZNF91, ZNF92, ZNF93, ZNF98, ZNF99, ZSCAN1, ZSCAN10, ZSCAN16, ZSCAN18, ZSCAN2, ZSCAN20, ZSCAN21,
ZSCAN22, ZSCAN23, ZSCAN25, ZSCAN26, ZSCAN29, ZSCAN30, ZSCAN31, ZSCAN32, ZSCAN4, ZSCAN5A, ZSCAN5B, ZSCAN9, ZUP1, ZXDA, ZXDB, ZXDC
